Organism: Mus musculus
Source: Alliance of Genome Resources disease annotations
Evidence codes: IEA electronic annotation

Associated genes (2):
- Col6a1 (collagen, type VI, alpha 1): implicated via orthology, IEA based on COL6A1 (Hsa)
- Col6a2 (collagen, type VI, alpha 2): implicated via orthology, IEA based on COL6A2 (Hsa)

Disease: Bethlem myopathy 1A
A Bethlem myopathy that has material basis in heterozygous mutation in the COL6A1 gene on chromosome 21q22.
Identifier: DOID:0061198
Synonyms: BTHLM1A
Parent terms: is a Bethlem myopathy; is a autosomal dominant disease
